PMC11018843__F4
Homo sapiens, Harmonizome dataset PFOCR Pathway Figure Associations 2024

Amyotrophic Lateral Sclerosis (ALS) and cytosolic DNA sensors (Pathway Figure Optical Character Recognition, )

Study: PMC11018843
Link: https://pfocr.wikipathways.org/figures/PMC11018843__F4.html
Set type: pathway
Association: protein-pathway associations extracted from figures in published literature
Measurement: association by literature curation

Genes (8):
- DDX41 (DEAD-box helicase 41)
- PANX1 (pannexin 1)
- C9orf72 (C9orf72-SMCR8 complex subunit)
- IRF3 (interferon regulatory factor 3)
- SOD1 (superoxide dismutase 1)
- CGAS (cyclic GMP-AMP synthase)
- TBK1 (TANK binding kinase 1)
- BTK (Bruton tyrosine kinase)
